Compound: PD001611
Species: Homo sapiens
Database: Probes & Drugs

Targets (8):
- HPGD (15-hydroxyprostaglandin dehydrogenase): biochemical pActivity 4.8
- KDM4E (lysine demethylase 4E): biochemical pActivity 5.0
- THRB (thyroid hormone receptor beta): biochemical pActivity 7.15
- AKR1B1 (aldo-keto reductase family 1 member B): biochemical pActivity 4.19
- HSD17B10 (hydroxysteroid 17-beta dehydrogenase 10): biochemical pActivity 4.8
- MCL1 (MCL1 apoptosis regulator, BCL2 family member): biochemical pActivity 5.56
- ALDH1A1 (aldehyde dehydrogenase 1 family member A1): biochemical pActivity 4.6
- CYP3A4 (cytochrome P450 family 3 subfamily A member 4): biochemical pActivity 4.8
